Pathway: Arginine and Proline Metabolism
Species: Rattus norvegicus
Database: SMPDB, Enrichment Map gene sets
Identifier: SMP0000020
Note: members projected from human orthologs

Genes (19):
Arg1, Asl, Ass1, Ckb, Cps1, Dao, Eprs1, Gamt, Gatm, Glud1, Got1, Nos1, Oat, Otc, P4ha3, Prodh1, Pycr2, Rars2, Slc25a15
